GO term: glycine decarboxylation via glycine cleavage system
Species: Rattus norvegicus
Database: Gene Ontology annotations
Description: The chemical reactions and pathways resulting in the breakdown of glycine by oxidative cleavage to carbon dioxide, ammonia, and a methylene group, mediated by enzymes of the glycine cleavage complex.
Identifier: GO:0019464
Parent terms: is a glycine catabolic process
Aspect: biological process
Evidence codes: IBA biological aspect of ancestor; IDA direct assay; IEA electronic annotation; IMP mutant phenotype; ISO sequence orthology

Genes annotated directly (6):
- AABR07067762.1: involved in, IEA; IBA
- Amt (aminomethyltransferase): involved in, IBA; IEA; ISO
- ENSRNOG00000069283: involved in, IEA; IBA
- Gcsh (glycine cleavage system protein H): involved in, IMP PMID:6402507; IEA; IBA
- Gcshl1 (glycine cleavage system protein H like 1): involved in, IEA; IBA
- Gldc (glycine decarboxylase): involved in, IDA PMID:6778858
